Organism: Bos taurus
Source: Gene Ontology annotations
Aspect: biological process
Evidence codes: ISS sequence or structural similarity

Genes annotated directly (1):
- EEF2KMT (eukaryotic elongation factor 2 lysine methyltransferase): involved in, ISS

GO term: peptidyl-lysine trimethylation
The methylation of peptidyl-lysine to form peptidyl-N6,N6,N6-trimethyl-L-lysine.
Identifier: GO:0018023
Parent terms: is a peptidyl-lysine methylation
